# skeletal muscle fiber adaptation (GO:0043503)

Organism: Mus musculus
Source: miEAA, GO Annotations indirect mature

microRNAs (1):
mmu-miR-182-5p
